Organism: Homo sapiens
Source: Harmonizome dataset Pathway Commons Protein-Protein Interactions
Set type: interacting protein
Association: protein-protein associations from low-throughput or high-throughput protein-protein interaction data
Measurement: association by data aggregation

Genes (12):
- UBC (ubiquitin C)
- A2M (alpha-2-macroglobulin)
- AGT (angiotensinogen)
- C5 (complement C5)
- TINAG (tubulointerstitial nephritis antigen)
- HNF1A (HNF1 homeobox A)
- HNF4A (hepatocyte nuclear factor 4 alpha)
- FN1 (fibronectin 1)
- PLG (plasminogen)
- PZP (PZP alpha-2-macroglobulin like)
- FGA (fibrinogen alpha chain)
- F2 (coagulation factor II, thrombin)

Gene list: CPB2
carboxypeptidase B2 (plasma). Carboxypeptidases are enzymes that hydrolyze C-terminal peptide bonds. The carboxypeptidase family includes metallo-, serine, and cysteine carboxypeptidases. According to their substrate specificity, these enzymes are referred to as carboxypeptidase A (cleaving aliphatic residues) or carboxypeptidase B (cleaving basic amino residues). The protein encoded by this gene is activated by trypsin and acts on carboxypeptidase B substrates. After thrombin activation, the mature protein downregulates fibrinolysis. Polymorphisms have been described for this gene and its promoter region. Alternate splicing results in multiple transcript variants. [provided by RefSeq, Jun 2013] (NCBI Entrez Gene Database, 1361)
Link: http://www.ncbi.nlm.nih.gov/gene/1361
